DisGeNET
Organism: Homo sapiens
Source: Enrichr
Each entry lists genes associated with a disease.

Abnormal sternal ossification: LETM1, CPLX1, CTBP1, NSD2, FGFRL1
Abnormal subcutaneous fat tissue distribution: ATP6V1A, ATP6V1E1, PMM2, AKT1, PTEN, ATP6V0A2
Abnormal thrombosis: BMPR2, PRSS1, MPI, RFT1, MYH9, SLC2A10, SPINK1, HRG
Abnormal trabecular bone morphology: LMNA, TNFRSF11A, ENPP1, DMP1, PTH1R, ZMPSTE24
Abnormal vertebral ossification: HSPG2, RNU4ATAC, LBR, INPPL1, WNT3, RMRP, NKX3-2
Abnormalities, Drug-Induced: RHOA, WNT11, CAT, EPHX1, CRBN
Abnormality of amino acid metabolism: CBS, ERCC4, ERCC5, ERCC2, ERCC3, TAT, AGA
Abnormality of bone marrow cell morphology: CCND1, MYC, IGH, ATM, LPIN2
Abnormality of bone mineral density: TCOF1, POLR1C, POLR1D, COL10A1, UFSP2
Abnormality of calcium-phosphate metabolism: RNU4ATAC, CASR, AIRE, CLDN19, OCRL, FAM20A
Abnormality of cranial vault shape: NRAS, PEX19, SPECC1L, HRAS, KRAS
Abnormality of cranium shape: NRAS, PEX19, SPECC1L, HRAS, KRAS
Abnormality of dental color: NRAS, AMBN, HRAS, KRAS, CNNM4
Abnormality of earlobe: CRKL, CUL4B, BCR, HYMAI, PLAGL1, ATP1A3, MAPK1, GLI3
Abnormality of fatty-acid metabolism: KCNJ11, ABCC8, HNF1A, HNF4A, UCP2
Abnormality of femur morphology: EXT2, TBXAS1, FLNB, GPC6, SHOX, FGFR3, EXT1
Abnormality of finger: NRAS, INPP5K, HRAS, KRAS, SIL1
Abnormality of hair consistency: CLCN7, NECTIN1, TCIRG1, TNFSF11, KANSL1, SNX10
Abnormality of hair curl pattern: CLCN7, NECTIN1, TCIRG1, TNFSF11, KANSL1, SNX10
Abnormality of hair texture: CLCN7, NECTIN1, TCIRG1, TNFSF11, KANSL1, SNX10
Abnormality of hair volume: CLCN7, NECTIN1, TCIRG1, TNFSF11, KANSL1, SNX10
Abnormality of head shape: NRAS, PEX19, SPECC1L, HRAS, KRAS
Abnormality of internal carotid artery: ABCG8, PCSK9, LDLRAP1, ABCG5, LDLR, APOB
Abnormality of male internal genitalia: NR5A1, AMHR2, SRY, SOX9, AMH
Abnormality of nail color: KRT6A, KRT17, KRT16, GJB6, PEX6, PEX1, KRT6B
Abnormality of oral mucosa: EDA, EVC, DYNC2LI1, SAA1, GLI1, EVC2
Abnormality of peripheral nerve conduction: CEP126, DHH, CTDP1, CPLANE1, TFG, SNAP29, SUMF1, CCT5
Abnormality of secondary sexual hair: PROP1, SOX3, POU1F1, LHX4, HESX1, OTX2, GLI2
Abnormality of skull shape: FTO, MASP1, TWIST1, RSPRY1, FGFR2
Abnormality of the ankles: KIF1A, NOG, SCN9A, WNK1, GDF5, RETREG1
Abnormality of the antitragus: MECP2, STXBP1, CDKL5, GABBR2, NTNG1, FOXG1, PNPLA6
Abnormality of the anus: GRIP1, CD96, FRAS1, MMP1, COL7A1, ISL1, FREM2, TP63
Abnormality of the backbone: NT5E, ANKH, NF2, LRP5, ARSL, RMRP
Abnormality of the carpal bones: COL2A1, RECQL4, PITX1, SHOX, TBX5
Abnormality of the cerebellum: CLN3, GAN, OFD1, RAB27A, ZNF335, HYCC1
Abnormality of the cervical spine: CREBBP, SF3B4, CTDP1, AP5Z1, EP300, FGFR3, FGFR2
Abnormality of the elbow: GHR, GLE1, CUL7, IDUA, CCDC8, OBSL1, FGFR3
Abnormality of the fovea: MFRP, ABCA4, ELOVL4, CNGB3, PRPH2, PROM1
Abnormality of the head: MMP13, PICK1, UBE3A, ZPBP, THAP1
Abnormality of the humerus: EXT2, TGFB1, FLNB, PITX1, SHOX, EXT1
